Disease: immunodeficiency 54
Species: Rattus norvegicus
Database: Alliance of Genome Resources disease annotations
Description: A NK cell deficiency characterized by severe intra- and extrauterine growth retardation, microcephaly, decreased numbers of CD56(dim) natural killer cells, adrenal insufficiency, and recurrent viral infections that has material basis in homozygous or compound heterozygous mutation in the MCM4 gene on chromosome 8q11.21.
Identifier: DOID:0111967
Synonyms: familial isolated natural killer cell deficiency; IMD54; natural killer cell and glucocorticoid deficiency with DNA repair defect; NKCD; NKGCD; primary immunodeficiency due to MCM4 deficiency
Parent terms: is a autosomal recessive disease; is a NK cell deficiency; is a DNA Repair-Deficiency Disorders
Evidence codes: IEA electronic annotation

Associated genes (1):
- Mcm4 (minichromosome maintenance complex component 4): implicated via orthology, IEA based on MCM4 (Hsa)
